# protein insertion into mitochondrial membrane

Organism: Gallus gallus
Source: Gene Ontology annotations
Aspect: biological process
Evidence codes: IEA electronic annotation

The process that results in the incorporation of a protein into a mitochondrial membrane.

Genes annotated directly (1):
- MAIP1 (matrix AAA peptidase interacting protein 1): involved in, IEA

Further genes annotated to more specific terms (7):
SAMM50, BCS1L, TOMM70, MTX3, COX18, MTCH1, OXA1L

Identifier: GO:0051204
Synonyms: integral mitochondrial membrane protein localization; integral mitochondrial membrane protein positioning; localization of protein in mitochondrial membrane; positioning of protein in mitochondrial membrane; protein insertion into mitochondrion membrane; protein-mitochondrial membrane insertion
Parent terms: is a mitochondrial membrane organization; is a protein insertion into membrane; is a establishment of localization in cell; is a establishment of protein localization to organelle; part of protein localization to mitochondrion
Child terms with annotated genes: protein insertion into mitochondrial inner membrane from matrix (4); protein insertion into mitochondrial outer membrane (4)
